Organism: Homo sapiens
Source: CellMarker 2.0
Tissue: Umbilical cord
Condition: normal

Marker genes (3):
- ENG (endoglin): experiment (PMID 32910197)
- NT5E (5'-nucleotidase ecto): reported as CD73; experiment (PMID 32910197)
- THY1 (Thy-1 cell surface antigen): reported as CD90; experiment (PMID 32910197)

Cell type: Mesenchymal stromal cell, Umbilical cord
Cell Ontology: CL:2000061
Papers: Effect of Intramyocardial Grafting Collagen Scaffold With Mesenchymal Stromal Cells in Patients With Chronic Ischemic Heart Disease: A Randomized Clinical Trial. JAMA network open 2020 (PMID 32910197)
